ventral closure defective
Caenorhabditis elegans, WormBase phenotype annotations

The animal displays defects in any step of the ventral enclosure process resulting an embryo that is not enclosed and or with interior cells protruding out of the embryo.

Identifier: WBPhenotype:0001908
Parent terms: is a ventral enclosure variant

Genes whose perturbation gives this phenotype (47):
- ani-1 (Anillin-like protein 1): (RNAi) WBPaper00049309
- aph-1 (Gamma-secretase subunit aph-1): (RNAi) WBPaper00056424
- apr-1 (Adenomatous polyposis coli protein;Adenomatous polyposis coli protein-related protein 1): (allele) WBPaper00003991
- aps-1 (AP complex subunit sigma): (RNAi) WBPaper00056424
- arx-1 (Actin-related protein 3): (RNAi) WBPaper00056424
- arx-2 (Actin-related protein 2): (RNAi) WBPaper00005843
- arx-3 (Actin-related protein 2/3 complex subunit): (RNAi) WBPaper00056424
- arx-4 (putative actin-related protein 2/3 complex subunit 2): (RNAi) WBPaper00005843
- arx-5 (putative actin-related protein 2/3 complex subunit 3): (RNAi) WBPaper00005843
- arx-6 (putative actin-related protein 2/3 complex subunit 4): (RNAi) WBPaper00005843
- arx-7 (Actin-related protein 2/3 complex subunit 5): (RNAi) WBPaper00005843
- cdk-1 (Cyclin-dependent kinase 1): (allele) WBPaper00026975
- die-1 (C2H2-type domain-containing protein): (RNAi) WBPaper00056424
- dsh-2 (DiSHevelled related): (RNAi) WBPaper00056424
- ect-2 (Protein ECT2): (allele) WBPaper00049309
- elt-1 (GATA-type domain-containing protein;Transcription factor elt-1): (RNAi) WBPaper00056424
- gapr-1 (Rho-GAP domain-containing protein): (RNAi) WBPaper00056424
- gex-2 (Cytoplasmic FMR1-interacting protein homolog): (RNAi) WBPaper00056424
- hda-1 (Histone deacetylase 1): (RNAi) WBPaper00025192
- hlh-14 (Helix-loop-helix protein 14): (allele) WBPaper00049309
- hmp-1 (Alpha-catenin-like protein hmp-1;Vinculin): (allele) WBPaper00049309; (RNAi) WBPaper00003749; (RNAi) WBPaper00036330
- hmp-2 (Armadillo/beta-catenin-like repeat protein;Beta-catenin-like protein hmp-2): (allele) WBPaper00048594; (RNAi) WBPaper00003749; (RNAi) WBPaper00036330
- hmr-1 (Cadherin-related hmr-1): (RNAi) WBPaper00003749; (RNAi) WBPaper00036330; (RNAi) WBPaper00049309; 1 more
- lag-1 (Suppressor of hairless protein homolog): (RNAi) WBPaper00056424
- let-19 (Mediator of RNA polymerase II transcription subunit 13): (RNAi) WBPaper00056424
- let-413 (PDZ domain-containing protein;Protein Scribble homolog let-413): (RNAi) WBPaper00056424
- let-502 (Rho-associated protein kinase let-502): (allele) WBPaper00049309; (RNAi) WBPaper00049309; (RNAi) WBPaper00056424
- lin-26 (Transcription factor lin-26): (RNAi) WBPaper00056424
- mab-20 (Semaphorin-2A): (allele) WBPaper00040551
- mex-3 (Growth-regulating factor;K Homology domain-containing protein): (RNAi) WBPaper00056424
- mex-5 (Zinc finger protein mex-5): (RNAi) WBPaper00056424
- mig-5 (Segment polarity protein dishevelled homolog mig-5): (allele) WBPaper00028396
- mlc-4 (Myosin regulatory light chain): (allele) WBPaper00049309
- mom-2 (Protein mom-2): (RNAi) WBPaper00056424
- neg-1 (Negative Effect on Gut development): (RNAi) WBPaper00046691
- nmy-2 (Myosin-11): (allele) WBPaper00049309; (RNAi) WBPaper00049309
- pal-1 (Homeobox protein pal-1): (RNAi) WBPaper00056424
- pop-1 (Protein pop-1): (RNAi) WBPaper00056424
- rho-1 (Ras-like GTP-binding protein rhoA): (allele) WBPaper00049309
- ulp-2 (Ubiquitin-like protease 2;Ubiquitin-like protease family profile domain-containing protein): (allele) WBPaper00048594; (RNAi) WBPaper00048594
- unc-3 (Transcription factor unc-3): (allele) WBPaper00049309
- vab-1 (Ephrin receptor 1): (allele) WBPaper00040551
- wsp-1 (CRIB domain-containing protein): (RNAi) WBPaper00005843
- wve-1 (WH2 domain-containing protein;Wiskott-Aldrich syndrome protein family member): (RNAi) WBPaper00041412
- Y52B11A.11 (DE-cadherin-like Ig-like domain-containing protein): (RNAi) WBPaper00003749; (RNAi) WBPaper00036330; (RNAi) WBPaper00049309
- Y71F9AL.6 (Protein PBN1): (RNAi) WBPaper00005843
- zen-4 (Kinesin-like protein): (allele) WBPaper00024189
